# PMC9761332-Table 2.xlsx-ASFV HuB20 DEGs Clusters-down-regulation

Organism: Homo sapiens
Source: Enrichr library Rummagene signatures
Set type: gene sets mined from supplementary tables of open-access papers
Resource: https://rummagene.com/

Labelled down (443):
EIF4A3, NOL10, CCT4, ADPRS, WDR74, H3-3A, SCNM1, RPF1, RGCC, UTP18, WARS2, KCNN4, DRC9, PDCD2, PSMD8, DDX39A, NSFL1C, ATG3, FJX1, SAG, PNO1, RUFY3, CHCHD4, PPID, CXCL2,
WASH2P, SBDS, CNBP, TOMM20, PHF5A, PHLDA2, ATF4, GCLC, MACC1, DUSP1, SPSB1, GNG2, NAMPT, ATP1B1, REXO2, ZNF419, WDR4, AHRR, NKIRAS2, MRPS30, RXYLT1, NFKBIB, HCAR3, ARG1, GNG10,
POLR1H, CLTB, RAB2B, COPS8, FITM2, SLAMF7, PSMD1, ACTL6A, DNAJB1, CEP20, CCDC82, CRLS1, TMA16, BAG1, PLAA, H3-5, EIF1B, SLC39A8, LTV1, UTP11, HCAR2, SLC1A5, RRN3, MAP3K8, METTL2B,
KAT5, P4HA2, SLC3A2, RBM7, KLF11, RCE1, CIAO2B, RRS1, AATF, PIM3, SLC22A3, OSER1, RNF146, PSMD7, SRSF1, EAPP, SYNCRIP, SMARCE1, MCRS1, DCUN1D1, IFNGR2, RCN2, HNRNPH1, CNPPD1, CD200R1L,
KPNA2, VHL, PSMG3, MED10, QRSL1, HSPBP1, EMP1, VDAC2, DUSP3, YWHAG, PSMD6, ANXA2P2, SLC7A11, TRMT61A, BTG1, ALYREF, TIMP1, TDG, PSMC4, HSPH1, RCCD1, IRF1, CTSL, PSMB7, HSP90AA1,
VBP1, ITFG2, CD200R1, EIF1AY, HSF2, HSP90AA4P, EIF2S1, ROPN1L, ING3, NEK6, METTL2A, RYK, PSMC3, SNAPC2, RABGGTB, ODC1, FYN, IER5, EIF4A1, CD40, LMNA, PDCD6, ST7, PSMA7, GCH1,
MARCKSL1, DCTN5, TCP1, ABITRAM, PSMA6, SDSL, RCAN1, COQ10B, RAB7B, RNF11, ADORA2A, UFD1, AZIN1, NAP1L1, BUB3, EXOSC2, IGFBP7, TMEM209, CEP83, SNRPF, RNF25, PSMB1, TADA2A, RPP30, NFKB2,
SCCPDH, GPR132, TENT4B, PLEKHJ1, SRSF2, OCSTAMP, JAML, E2F6, SYF2, MED9, ST8SIA4, CHMP2B, TRMT11, TGFA, SLC39A3, E2F4, GADD45B, FAS, GLUL, MCL1, ANGPTL4, N4BP1, DDX39B, LZIC, RRP15,
AEN, GADD45G, PTGS2, HMOX1, DNAJB4, DDA1, METAP2, PDRG1, SLC30A1, PLPP1, ARID4B, RBM3, PEX16, ETV3, ANXA1, FRMD3, PAK1IP1, UBB, DCAF13, DNAJA1, USP14, NR2C2AP, GTF2H1, PTPRR, CSRP2,
SFTPC, IKBKB, ALDH1A1, TSPAN12, CCT3, SOCS3, POLR2H, YRDC, SERTAD1, KCTD10, ZNF773, HINT3, HTATIP2, EXOSC3, VPS37A, THAP7, BLOC1S6, BNIP1, PSMD3, TMOD3, TTC23L, VAMP3, QTRT1, TRIM36, BLVRB,
VEZT, LNPK, RGS10, WASHC1, MAGOHB, POLR3D, ABHD2, NCR1, GPATCH11, SRSF7, UPRT, TIPRL, RBMX, PSMA3, PCNA, BLZF1, ANXA2, MOB1B, PRPF38A, KIAA1191, FAM13B, RBM18, UBE2A, DNAJA2, UBE2D3,
PUM3, NDFIP2, CHIC2, TRAF2, ZFP2, PLEKHB2, C3, TXNRD1, PSMD4, MRPL47, EXO5, PSMD14, SOD1, RNF115, RHEB, PPP1R8, G3BP1, DNAJC2, PSMC1, VAPA, RIPK2, RASGEF1B, ARL4A, ANKRD22, LGALS3,
KCTD5, POLR1E, CDKN3, SUGT1, CD9, SLC39A6, WASH6P, UBQLN1, VMA12, FTSJ1, MAPK8, OSGIN1, IST1, SPPL2A, MARS2, IL7, NAA30, SYT14, CKB, PHF11, MRPS10, SYS1, AKAP6, RNF19B, RWDD1,
RETREG1, ADM, PPIF, LYSET, CXCL3, SMOX, ATF3, COPRS, NAA50, PSMB2, EIF6, MPHOSPH6, PEA15, GKAP1, ADRM1, TMEM185B, NDEL1, PVR, SNRNP40, MTFR1, GRWD1, GMFB, DYNLRB1, ARPC1A, NUP35,
TXNL1, SF3A3, SNX9, FIP1L1, PSMB4, NUDT4, MAFG, DESI1, MCUR1, ID2, TSC22D3, RABGEF1, NQO1, GPS2, RAB21, SQSTM1, CCT5, EIF3J, WDR75, PLIN2, EIF1AD, HDGFL3, BTF3L4, HSPA8, CYSLTR2,
AHSA1, CTSV, PELO, CHORDC1, ANKRD37, CXCL1, DDX3X, EMD, EIF1AX, SNRPB, GFOD2, FARSB, PSMD10, FBXL14, KRR1, NGDN, TIPARP, CEBPG, PRMT5, CASP8, DRG1, TTC1, SS18, B4GALT5, WASH4P,
FOSB, GHITM, SH3GLB1, SOD2, MRPL15, ICAM1, RRN3P2, CHRAC1, KCMF1, MRPL49, EIF4E, POLR2C, PFN2, PTPRE, TSR2, TRNT1, NFKBIA, CA4, MOB4, WASH3P, GPR183, TOMM70, ATP6V1H, GTF2B, MRPS18A,
NTMT1, BASP1, CHTOP, EMP3, NFKBIE, CACYBP, MCMDC2, JMJD6, ABT1, TICAM1, YWHAQ, SLC43A2, PDK4, CYTH1, DDX52, EIF1, CNOT9, UBXN4

Study: PMC9761332
